PEMT (Homo sapiens): relations recorded in curated interaction databases

PEMT interacts with ACP3 (BioGRID) [PMID 33961781]; AQP6 (IntAct/BioGRID) [PMID 32296183]; ARL8B (BioGRID) [PMID 33961781]; ATG9B (BioGRID) [PMID 33961781]; CALHM4 (BioGRID) [PMID 33961781]; CALML3 (BioGRID) [PMID 33961781]; CRYAB (BioGRID) [PMID 33961781]; CRYBG1 (BioGRID) [PMID 33961781]; DNASE1L2 (BioGRID) [PMID 33961781]; DSG4 (BioGRID) [PMID 33961781]; DUSP14 (BioGRID) [PMID 33961781]; ENGASE (BioGRID) [PMID 33961781]; FABP7 (BioGRID) [PMID 33961781]; FCER1G (BioGRID) [PMID 32296183]; GDPD3 (BioGRID) [PMID 33961781]; H2AC20 (BioGRID) [PMID 33961781]; H3-3A (BioGRID) [PMID 33961781]; H3-3B (BioGRID) [PMID 33961781]; HEPHL1 (BioGRID) [PMID 33961781]; HNF4A (BIND) [PMID 14988562]; LRRC15 (BioGRID) [PMID 33961781]; LYG2 (BioGRID) [PMID 33961781]; MACROH2A1 (BioGRID) [PMID 33961781]; NEU2 (BioGRID) [PMID 33961781]; NOA1 (HPRD) [PMID 16169070].
PEMT interacts with OTUB2 (BioGRID) [PMID 33961781]; PADI3 (BioGRID) [PMID 33961781]; PKP1 (BioGRID) [PMID 33961781]; PLCD1 (BioGRID) [PMID 33961781]; PLP2 (BioGRID) [PMID 33961781]; PMEL (BioGRID) [PMID 33961781]; PPME1 (BioGRID) [PMID 33961781]; PRKAB1 (BioGRID) [PMID 31900314]; S100A3 (BioGRID) [PMID 33961781]; SAT1 (HPRD) [PMID 16169070]; SDR16C5 (BioGRID) [PMID 33961781]; SELENBP1 (BioGRID) [PMID 33961781]; SERPINB13 (BioGRID) [PMID 33961781]; SPP1 (BioGRID) [PMID 22779921]; STOM (IntAct/BioGRID) [PMID 32296183]; TGM3 (BioGRID) [PMID 33961781]; TRIM29 (BioGRID) [PMID 33961781]; VSIG8 (BioGRID) [PMID 33961781].